Relations of Homo sapiens NR1H4 in MSigDB transcription factor motif sets, through Pathway Commons

NR1H4 controls expression of AAMP; ABCC4 [PMID 22291955]; ABCG4; ADAM15; ADO; AFF4; AKAP3; AKIRIN2; AKNA; ALDH1A2; ALDOA; AMMECR1L; AMY2B; ANGPT2; AP1G2; APOA5; APP; ARHGAP15; ARHGAP18; ARL4A; ASB4; ATAD2; ATAD5; ATOH7; ATP1B1.
NR1H4 controls expression of ATP5F1C; ATRNL1; ATXN1; BAMBI; BCL9; BDNF; BHLHE22; BHLHE40; BMAL1; BMI1; BMP5; BNC2; BRCA1; BRINP3; BTF3P11; C1QTNF7; C22orf31; C6orf62; C8A; CA14; CABLES1; CABP1; CACNA1G; CACNB3; CCDC141.
NR1H4 controls expression of CCDC24; CCN2; CDH10; CDK13; CDK15; CDK2; CDK2AP1; CHD2; CHST10; CHST11; CKS1B; CLUH; CNIH2; CNIH3; CNTF; COPG2; CPSF7; CREB5; CSDE1; CSRNP3; CTRC; CYB5D1; CYTH3; DARS1; DDX17.
NR1H4 controls expression of DHRS3; DIP2B; DLGAP4; DMD; DNAJC28; DNAJC5B; DRG1; EDC4; EFEMP2; EGR2; EMID1; EML3; ETV4; ETV5; EXOSC9; EYA1; FABP6 [PMID 17963371]; FAM50A; FBRS; FBXO9; FES; FEZF2; FFAR4; FGF11; FGF14.
NR1H4 controls expression of FGR; FHL3; FKBP2; FOXD3; FRA10AC1; FSTL1; FTCD; FUT8; G6PC1; GAP43; GATA4; GDI1; GLYR1; GNB2; GPHN; GRIA3; GRIK3; GRIN2B; GSK3B; GSX1; GTPBP1; GUCY2F; HAS2; HBE1; HCN1.
NR1H4 controls expression of HEBP1; HES1; HES7; HEXIM1; HMG20A; HOMEZ; HOXA10; HOXC13; HOXC6; HOXD3; HOXD9; HPN; HSPB2; HTN1; IBSP; IFRD2; IKZF2; IL10; IL11; IL11RA; IL1RAPL1; IL20RB; IL21; IL2RG; IMPG1.
NR1H4 controls expression of IPO7; ITIH2; ITIH3; ITPR1; ITSN2; JADE2; JMJD1C; KCNMB2; KCTD15; KIF3B; KIF5A; KIN; KLF14; KLF7; KLF9; KLHL11; KLK13; KRT25; KTN1; LHX1; LIN28A; LIN54; LMO1; LMO3; LMO4.
NR1H4 controls expression of LMOD3; LRCH1; LRMDA; LRRTM3; MACF1; MANF; MAP1A; MAP2K5; MAP3K20; MAP4K3; MAP4K4; MBNL2; MDP1; MED12; MEIS1; MEIS2; MICAL2; MICALL2; MIR22HG; MITF; MLLT6; MOS; MPP2; MRPS18B; MSX2.
NR1H4 controls expression of MYH13; NAA38; NBR2; NDN; NDRG2; NEUROD1; NFATC1; NLGN3; NLK; NOL4L; NPAS2; NPTX2; NR0B2 [PMID 17963371, 19072826, 21480330, 22540009]; NR2C2; NR2E1; NR2F1; NR5A2; NRG1; NRIP3; NRP1; NRXN3; NSMCE3; NTM; NTRK3; NUDCD1.
NR1H4 controls expression of NUFIP2; NXPH3; NYX; OCLN; ODAD3; OR4D5; ORMDL3; OTP; OTX2; OVOL1; OXA1L; PAGR1; PCDH7; PENK; PIK3CG; PITX2; PKP3; PLAT; PLCD4; PLCG2; PLEKHA1; PLXNA2; PNKD; POLR3GL; PRKACA.
NR1H4 controls expression of PRKCSH; PRRX1; PRSS12; PRSS35; PRSS36; PRSS50; PSME1; PTCHD4; PTPRC; PURA; PYGL; R3HDM1; RAB5C; RAMP2; RARG; RNF133; RNF145; RNF212; ROM1; RPS6KA5; RREB1; RUNDC3A; RWDD3; SAT1; SATB1.
NR1H4 controls expression of SCRN1; SDHAF2; SEMA4A; SERPINC1; SHC1; SIX1; SLC18A2; SLC32A1; SLC38A6; SLC4A11; SLC6A6; SLITRK2; SLN; SMAD1; SMAD3; SMAD6; SOCS2; SOD3; SP6; SP8; SPOCK2; SRSF6; SSBP3; STAC2; STC2.
NR1H4 controls expression of STOML2; SUPT16H; SVBP; SWAP70; SYNGR1; SYTL2; TAL1; TAOK3; TBCC; THNSL2; TMEM125; TMEM263; TNFSF15; TNS1; TOB2; TRIB1; TRMT10A; TTYH1; TUG1; TUT1; UBE4B; UBL3; UBXN10; UGP2; USP3.
NR1H4 controls expression of VAMP2; VCPKMT; VEGFA; VIS1; VPREB3; WDR20; WDR81; WFIKKN2; WNK4; XYLT1; ZDHHC21; ZDHHC7; ZIC1; ZIC4; ZKSCAN5; ZNF513; ZNF532; ZNF70; ZNF768.
NR1H4 has its expression controlled by CRX; FOXF2; HNF1A; NR3C1; SREBF1; TCF3.